Lower limb spasticity
Homo sapiens, Enrichr library DisGeNET

Set type: genes associated with a disease
Resource: https://www.disgenet.org

Genes (22):
NIPA1, CYP7B1, BSCL2, RARS2, ZFYVE26, ZFYVE27, FA2H, SPG11, KIF1A, ALS2, ALDH18A1, FBXO7, DDHD1, GJC2, ERLIN1, PLP1, SPG7, HSPD1, VWA3B, MRE11, ARX, WASHC5
